Disease: Hypomyelinating Leukodystrophy 28
Species: Homo sapiens
Database: Rat Genome Database disease ontology annotations
Description: An autosomal recessive disorder characterized by developmental delay and nystagmus in infancy, followed by significant learning disabilities and progressive motor deterioration within the first decade. Caused by homozygous mutation in the MAL gene on chromosome 2q11.
Identifier: DOID:9009234
Synonyms: HLD28
Parent terms: is a hypomyelinating leukodystrophy
Evidence codes: IAGP association of genotype and phenotype

Genes annotated directly (1):
- MAL (mal, T cell differentiation protein (MAL blood group)): IAGP from ClinVar; IAGP from OMIM
